Organism: Homo sapiens
Source: DSigDB
Evidence: approved drug, ChEMBL activity

Targets (9):
- NFE2L2 (NFE2 like bZIP transcription factor 2): Potency 23710.1 nM
- ESR1 (estrogen receptor 1): Potency 15848.9 nM
- ALOX15 (arachidonate 15-lipoxygenase): Potency 15848.9 nM
- MAPT (microtubule associated protein tau): Potency 22387.2 nM
- GMNN (geminin DNA replication inhibitor): Potency 23715.0 nM
- CYP3A4 (cytochrome P450 family 3 subfamily A member 4): Potency 31622.8 nM
- RORC (RAR related orphan receptor C): Potency 37578.0 nM
- VDR (vitamin D receptor): Potency 25118.9 nM
- EHMT2 (euchromatic histone lysine methyltransferase 2): Potency 15848.9 nM

Compound: Vitamin D3
